Disease: pre-malignant neoplasm
Species: Mus musculus
Database: Alliance of Genome Resources disease annotations
Description: A disease of cellular proliferation that results in abnormal growths in the body, which do not invade or destroy the surrounding tissue but, given enough time, will transform into a cancer.
Identifier: DOID:0060071
Synonyms: Precancerous Condition; precancerous conditions; Preneoplastic Condition; preneoplastic conditions
Parent terms: is a disease of cellular proliferation
Child terms with annotated genes: xeroderma pigmentosum (12); in situ carcinoma (142); actinic keratosis (4); Leukoplakia (17)
Evidence codes: IEA electronic annotation

Associated genes (44):
- Ace (angiotensin I converting enzyme): implicated via orthology, IEA based on Ace (Rno)
- Atm (ataxia telangiectasia mutated): marker via orthology, IEA based on Atm (Rno)
- Bax (BCL2-associated X protein): implicated via orthology, IEA based on Bax (Rno)
- Bid (BH3 interacting domain death agonist): implicated via orthology, IEA based on Bid (Rno)
- Casp3 (caspase 3): implicated via orthology, IEA based on Casp3 (Rno)
- Casp8 (caspase 8): implicated via orthology, IEA based on Casp8 (Rno)
- Casp9 (caspase 9): implicated via orthology, IEA based on Casp9 (Rno)
- Cdkn1a (cyclin dependent kinase inhibitor 1A): marker via orthology, IEA based on Cdkn1a (Rno)
- Cdkn2a (cyclin dependent kinase inhibitor 2A): implicated via orthology, IEA based on Cdkn2a (Rno)
- Fas (Fas cell surface death receptor): implicated via orthology, IEA based on Fas (Rno)
- Fos (Fos proto-oncogene, AP-1 transcription factor subunit): marker via orthology, IEA based on Fos (Rno)
- Foxp3 (forkhead box P3): implicated via orthology, IEA based on FOXP3 (Hsa)
- Gli1 (GLI-Kruppel family member GLI1): marker via orthology, IEA based on Gli1 (Rno)
- Gli3 (GLI-Kruppel family member GLI3): marker via orthology, IEA based on Gli3 (Rno)
- Gsk3b (glycogen synthase kinase 3 beta): implicated via orthology, IEA based on Gsk3b (Rno)
- Gstm1 (glutathione S-transferase, mu 1): implicated via orthology, IEA based on GSTM1 (Hsa)
- Gstm2 (glutathione S-transferase, mu 2): implicated via orthology, IEA based on GSTM1 (Hsa)
- Gstm3 (glutathione S-transferase, mu 3): implicated via orthology, IEA based on GSTM1 (Hsa)
- Gstm6 (glutathione S-transferase, mu 6): implicated via orthology, IEA based on GSTM1 (Hsa)
- Gstp1 (glutathione S-transferase, pi 1): implicated via orthology, IEA based on GSTP1 (Hsa) | marker via orthology, IEA based on Gstp1 (Rno)
- Gstp2 (glutathione S-transferase, pi 2): marker via orthology, IEA based on Gstp1 (Rno) | implicated via orthology, IEA based on GSTP1 (Hsa)
- Gstp3 (glutathione S-transferase pi 3): implicated via orthology, IEA based on GSTP1 (Hsa)
- Gstt1 (glutathione S-transferase, theta 1): implicated via orthology, IEA based on GSTT1 (Hsa)
- H2-Ab1 (histocompatibility 2, class II antigen A, beta 1): implicated via orthology, IEA based on HLA-DQB1 (Hsa)
- Insr (insulin receptor): marker via orthology, IEA based on Insr (Rno)
- Mapk1 (mitogen-activated protein kinase 1): implicated via orthology, IEA based on MAPK1 (Hsa)
- Mapk3 (mitogen-activated protein kinase 3): implicated via orthology, IEA based on MAPK3 (Hsa)
- Mapk9 (mitogen-activated protein kinase 9): marker via orthology, IEA based on Mapk9 (Rno)
- Muc2 (mucin 2): marker via orthology, IEA based on Muc2 (Rno)
- Myc (Myc proto-oncogene, bHLH transcription factor): implicated via orthology, IEA based on Myc (Rno)
- Nfkbia (nuclear factor of kappa light polypeptide gene enhancer in B cells inhibitor, alpha): marker via orthology, IEA based on Nfkbia (Rno)
- Ppm1d (protein phosphatase 1D magnesium-dependent, delta isoform): marker via orthology, IEA based on PPM1D (Hsa)
- Ptch1 (patched 1): implicated via orthology, IEA based on PTCH1 (Hsa)
- Sftpd (surfactant associated protein D): marker via orthology, IEA based on SFTPD (Hsa)
- Shh (sonic hedgehog signaling molecule): marker via orthology, IEA based on Shh (Rno)
- Smad3 (SMAD family member 3): implicated via orthology, IEA based on Smad3 (Rno)
- Smad4 (SMAD family member 4): marker via orthology, IEA based on Smad4 (Rno)
- Smo (smoothened, frizzled class receptor): marker via orthology, IEA based on Smo (Rno)
- Stat3 (signal transducer and activator of transcription 3): marker via orthology, IEA based on Stat3 (Rno)
- Sufu (SUFU negative regulator of hedgehog signaling): marker via orthology, IEA based on Sufu (Rno)
- Suv39h1 (suppressor of variegation 3-9 1): marker via orthology, IEA based on Suv39h1 (Rno)
- Tff3 (trefoil factor 3, intestinal): marker via orthology, IEA based on Tff3 (Rno)
- Tgfb2 (transforming growth factor, beta 2): marker via orthology, IEA based on Tgfb2 (Rno)
- Trp53 (transformation related protein 53): marker via orthology, IEA based on Tp53 (Rno)

Further genes annotated to more specific terms (156):
Adam9, Akr1c12, Akr1c13, Akr1c14, Akr1c18, Akr1c19, Akr1c20, Akr1c21, Akr1c6, Akr1cl, Akt1, Alox5, Alpl, Amacr, Ang, Ang2, Ang3, Ang4, Ang5, Ang6, Angpt1, Anxa1, Apex1, Ar, Areg,
Aurka, Aurkb, Axin2, Bcl2, Birc5, Bnip3, Brca1, Brca2, Btg2, Cadm1, Carm1, Casp1, Casp6, Ccnb1, Ccnd1, Ccnd2, Ccne1, Ccng1, Cd274, Cd46, Cdh1, Cdk4, Cdkn1b, Cdkn2b, Creb3l4,
Csf1r, Ctnna1, Ctnnb1, Cyp19a1, Cyp26a1, Ddb1, Ddb2, Dlg1, Erbb2, Erbb3, Erbb4, Ercc1, Ercc2, Ercc3, Ercc4, Ercc5, Ercc6, Esr1, Esr2, Fancf, Fasl, Fgf6, Fgf8, Flt1, Fosl1,
Fzd4, H2-Eb1, H2-Eb2, H2ax, Hdac1, Hdac2, Hdac6, Hif1a, Hoxb13, Igf1, Igf2r, Igfbp3, Igfbp6, Il1b, Klk10, Knstrn, Lef1, Lrp1, Map2k4, Map2k6, Map2k7, Mgp, Mki67, Mlh1, Mmp2,
Mmp9, Msh2, Nat1, Nat2, Nat3, Notch4, Nuf2, Oca2, Pak2, Pdcd1, Pdgfra, Pdpn, Pgr, Phb1, Polh, Pou5f1, Prkca, Prss8, Pten, Ptges, Ptgs2, Ptk2, Rb1, Rela, Runx3,
Rxra, Sfn, Sfrp1, Skp2, Slc30a4, Snai1, Socs1, Socs2, Socs3, Src, Srsf1, St14, Stat5a, Terf2, Tert, Tff1, Tgfb1, Thrb, Timp2, Timp4, Tlr9, Top2a, Trp63, Trp73, Tymp,
Vegfa, Xiap, Xpa, Xpc, Xrcc1, Zfp354a
